Macroglobulinemia
Homo sapiens, Harmonizome dataset DISEASES Text-mining Gene-Disease Association Evidence Scores 2025

Set type: disease
Association: gene-disease associations from automated text-mining of biomedical literature
Measurement: association by text-mining

Genes (256):
BTK, MYD88, MYOM2, LOC102723407, CXCR4, CD79B, CD5, CD19, SDC1, B2M, MAG, CD38, MME, PLCG2, ITK, BCL2, HCK, IRAK4, CD22, CD79A, IRAK1, CARD11, SYK, ALB, TNFSF13B,
TP53, BCL6, PIK3CD, NFKB1, AKT1, IBTK, BCR, CXCL12, PAX5, CCND1, CD27, TNFAIP3, LYN, PRDM1, TRAF3, IL6, PIK3CA, PIK3CG, PIK3CB, MALT1, BMX, KMT2D, CD52, MCL1, MTOR,
ARID1A, NCAM1, MYC, IRF4, TXK, TNFRSF13C, CD40, BLK, TNFRSF17, CD4, TENT5C, BCL10, PTPRC, JAK3, EGFR, TNFRSF13B, ITGAE, BLNK, PRKCB, CD8A, CD40LG, CSF3, BCL2L1, BIRC3, JCHAIN,
PIK3C3, TNFRSF8, SPN, AICDA, DIS3, STAT3, CRBN, ABL1, CD70, TNF, SRC, IGLL5, CR2, NOTCH1, NOTCH2, JAK2, VWF, IL2, CRP, BCL2L11, STOML2, IL1A, ZAP70, SLAMF7, IL1B,
CYP3A4, PMAIP1, HDAC9, CCND3, HIVEP2, TBL1XR1, FCGR3A, EZH2, CD37, CTRL, PPL, BRAF, CD34, ALK, CASP3, NFKBIA, CXCL13, XPO1, IL10, CXCL9, PLEK2, HLA-G, FLT3, PARP1, ERBB2,
IFNG, PLEK, CREBBP, A2ML1, KIT, IKZF3, TLR9, USP14, NSD2, SOX11, TET2, CSK, CD274, TIRAP, IRAK2, PPEF1, TCL1B, FCRL4, CD200, EVPL, TEC, ITGAX, TCL1A, CCL3, MAPK3,
TTR, CAMLG, TRAF6, JUN, DSG3, IL1R1, DUSP22, CASP8, IL6R, ACKR3, GVQW3, FGFR3, IKZF1, ITGA4, CCND2, IFNA1, MAF, F3, CD33, NRAS, MAFB, BCL2A1, JAK1, DSG1, MAP3K14,
CDKN2A, NFKB2, EPO, SERPING1, DST, HDAC4, ERBB4, UCHL5, DNMT3A, MEF2B, MYBBP1A, ATM, NLRP3, EPPK1, IFNA17, F2, KRAS, RELB, CCL4, BAX, ARID1B, TGFB1, CEP70, BIRC2, GPT,
IFNA2, ASXL1, RELA, TLR7, PIK3AP1, HSP90AB1, HSP90AA1, CSF2, C3, EP300, IKBKB, DSP, XBP1, SPEN, MNDA, CD2, CXCL8, IFNB1, MDM2, ANPEP, CFLAR, CYLD, H1-4, ANXA5, PLEC,
AOPEP, CTLA4, B3GAT1, DUSP5, CHUK, CASP9, FYN, REL, FAS, CD81, IFNA13, CYCS, RTL10, LCK, TNFSF11, NPPB, TLR4, MPO, IFNA16, CCL5, IFNA14, IFNA7, IFNA10, IFNA21, IFNA6,
IFNA8, FASLG, HP, IFNA5, TNFRSF1A, IFNA4
